# clathrin-coated vesicle

Organism: Aspergillus nidulans FGSC A4
Source: Gene Ontology annotations
Aspect: cellular component
Evidence codes: IBA biological aspect of ancestor; IEA electronic annotation

A vesicle with a coat formed of clathrin connected to the membrane via one of the clathrin adaptor complexes.

Genes annotated directly (3):
- ANIA_00861 (autophagy-related protein 27): is active in, IBA
- ANIA_02756 (protein slaB): is active in, IBA
- ANIA_05224 (ENTH domain protein): is active in, IBA | located in, IEA

Further genes annotated to more specific terms (14):
- ANIA_02050 (clathrin light chain CLC1)
- ANIA_03029 (putative AP-1 adaptor complex subunit beta)
- ANIA_03122 (ChAPs family protein)
- ANIA_03696 (epsin)
- ANIA_03821 (uncharacterized protein)
- ANIA_04207 (AP-1 complex subunit gamma)
- ANIA_04463 (clathrin heavy chain)
- ANIA_05950 (putative AP-2 adaptor complex subunit beta)
- ANIA_07016 (AP-2 complex subunit alpha)
- ANIA_07682 (AP-1 complex subunit sigma)
- ANIA_07741 (AP-2 complex subunit mu)
- ANIA_08710 (putative chitin biosynthesis protein (Chs5))
- ANIA_08795 (AP-1 complex subunit mu)
- aps2

Identifier: GO:0030136
Parent terms: is a coated vesicle
Child terms with annotated genes: trans-Golgi network transport vesicle (9); clathrin-coated vesicle membrane (12); clathrin-coated endocytic vesicle (3)
